Organism: Homo sapiens
Source: TransmiR v3, literature

Repressed microRNAs (2):
- hsa-mir-200c: PMID 22384255
- hsa-mir-141: PMID 22384255

Transcription factor: KAT2B (lysine acetyltransferase 2B)
